Organism: Homo sapiens
Source: Harmonizome dataset Reactome Pathways 2024
Set type: pathway
Association: protein-pathway associations from curated pathways
Measurement: association by literature curation

Genes (38):
COPS5 ACTR8 GPS1 INO80B INO80C ACTL6A RBX1 UBB COPS7A NFRKB CUL4B CETN2 COPS4 ACTB PARP1 DDB1 INO80D COPS2 RPS27A INO80E XPC ACTR5 COPS3 PARP2 RAD23A
CUL4A YY1 MCRS1 UBC RAD23B INO80 COPS7B UBA52 TFPT COPS8 COPS6 DDB2 RUVBL1

Set: DNA Damage Recognition in GG-NER
Link: https://reactome.org/PathwayBrowser/#/R-HSA-5696394
